Disease: Auriculo-Ventricular Dissociation
Species: Homo sapiens
Database: DisGeNET, curated associations
UMLS: C0004331
Class: Pathologic Function

Associated genes (4):
- CACNA1D (calcium voltage-gated channel subunit alpha1 D): score 0.30; CTD; 1 papers
- KCNJ5 (potassium inwardly rectifying channel subfamily J member 5): score 0.30; CTD; 1 papers
- LMNA (lamin A/C): score 0.30; CTD; 1 papers
- SCN10A (sodium voltage-gated channel alpha subunit 10): score 0.30; CTD; 1 papers
